Organism: Homo sapiens
Source: Harmonizome dataset PFOCR Pathway Figure Associations 2024
Set type: pathway
Association: protein-pathway associations extracted from figures in published literature
Measurement: association by literature curation

Genes (10):
- TGFB1 (transforming growth factor beta 1)
- HCFC1 (host cell factor C1)
- NFKB1 (nuclear factor kappa B subunit 1)
- CBL (Cbl proto-oncogene)
- STAT3 (signal transducer and activator of transcription 3)
- AHR (aryl hydrocarbon receptor)
- PDGFRB (platelet derived growth factor receptor beta)
- MYC (MYC proto-oncogene, bHLH transcription factor)
- PDGFRA (platelet derived growth factor receptor alpha)
- FOS (Fos proto-oncogene, AP-1 transcription factor subunit)

Gene list: PMC2782644__F5
Differentiating Human Multipotent Mesenchymal Stromal Cells Regulate microRNAs (Pathway Figure Optical Character Recognition, )
Study: PMC2782644
Link: https://pfocr.wikipathways.org/figures/PMC2782644__F5.html
